# PCI30

Organism: Homo sapiens
Source: Harmonizome dataset DepMap CRISPR Gene Dependency
Set type: cell line
Association: gene-cell line associations by sensitivity of cell line to gene knockdown
Measurement: relative cell proliferation

Oral Cavity Squamous Cell Carcinoma cell line (Cancer Dependency Map)

Genes (1072):
MS4A1, CNNM4, FAM178B, SMYD3, EPB41L1, DEFB119, SCN1A, ZAP70, VWA3B, IQGAP2, NOMO2, IL2, ASTL, ITPRIPL1, GPALPP1, EPB41, SEMA4C, TRAPPC12, DEFB1, SPINK1, SIAH3, CEMIP2, C4orf36, ANKRD23, LNPK,
CNGA3, BRS3, DCLRE1C, TTLL5, VTA1, UGT2B17, ARHGEF10, CEP44, TMEM200C, IL1B, CYTIP, ARL1, FABP3, PTGR2, KLHL31, DGCR6L, ARHGEF38, MATN2, LRRC19, NEMP1, MEIG1, INPP5J, IL37, CUL4B, CD200,
EPHB6, AZIN2, CYTH4, RDH12, MFGE8, GCDH, ALPK1, ASIP, NUP62CL, SEC23IP, KIAA1586, ZNF620, HHAT, IL36B, FAHD2B, CD244, GCNA, IFNG, ZNF791, FAM167B, RCBTB2, BEND4, TAGLN3, LYG2, C4orf51,
POFUT2, GSK3B, TMTC2, TCP11L2, KLRC3, HLA-DQB2, CCDC179, ACO1, CEACAM7, CLUL1, ANKRD39, BOD1L2, PHF11, BSPH1, DEFB121, CDCA7, NXPH4, BBS2, PSORS1C2, PPIL3, VRK2, GNAI1, CA12, ZNF616, TST,
INTU, ASZ1, DNAJC5B, BSPRY, ADGRL4, APBB1IP, LMAN2L, DUS4L, CD38, PTTG2, GOSR1, OBSCN, FRG1, LIPN, IFT57, MGAT4A, CLEC9A, ZNF124, CRACDL, TNFSF11, GLOD4, CATSPER2, IMPACT, ACTR1B, CLGN,
MAPT, HEYL, CCDC7, S100PBP, IFNAR2, ZNF669, FAM124B, SORCS2, FAM153A, ANP32A, DEFB116, CEP78, FOLR1, ARL2BP, FCGRT, KRTAP5-9, CCDC122, KCNK16, KRTAP13-2, MCOLN2, ZNF586, AZI2, ZNF318, DSEL, SLF1,
ZNF227, SLC38A11, CC2D2B, TBKBP1, CSN1S1, CNTN2, FMNL3, TAS2R30, TUBB2B, MANSC4, PLOD2, FAM216B, CALM2, SULT1B1, MYOM1, KLRB1, NANOS2, CASR, LRFN5, ZEB1, UTP14C, NUDT6, ADK, GINM1, SIRPB2,
KRTAP11-1, HOXB4, CARD9, MAEL, C2orf15, DEFB115, C3orf22, SOFU1, TRPA1, ATP2C2, FAM171B, C22orf31, SEMA4F, MPST, KRT76, DEFA4, LRRC18, INPP4A, TSGA10, DNAJC28, LENEP, CES1, ARVCF, PLPPR1, CHMP1A,
SATL1, SSTR3, GPR183, UCMA, TFG, ARFIP1, ALDH1A3, ZFYVE26, ARRDC4, COL12A1, GCC2, LDHC, HHIP, CACNA1D, SLC25A39, ACP6, FOXE3, KATNBL1, MEPE, SEMA7A, TBC1D31, SDCBP2, ZNF77, SCHIP1, SCN2A,
CCDC33, EDDM3A, CIBAR1, ENC1, CEP295, NAA16, ACOXL, CFI, CSF3, PDHA2, KRTAP19-6, BBS7, KRTAP17-1, ZNF512, TEX101, BDNF, CLIP3, NGFR, SNX4, IPO5, ABCA3, LY96, PIERCE1, R3HCC1L, TPRX1,
NR3C2, MPEG1, MT1F, SEMA5B, LMCD1, PRDM16, KIF3B, UCKL1, ARHGAP12, ARID5A, PRKCH, ADAD1, CYP19A1, TMEM184C, IFT70B, CLEC4E, FN3K, C14orf39, TMPRSS6, SCRN1, NID2, TEX35, ARPC1A, ANGPTL8, CCDC177,
KLRG1, MKLN1, LRRIQ3, GALNT3, S100P, GRTP1, NHLRC4, ERI2, NADK, RFX3, SPRYD7, EFCAB9, ING2, ADRA2B, GOT1, TLR7, ZNF12, SAMD3, CEP57L1, ZNF514, NPVF, PLA2G3, PTPRN, TMEM144, GRIK3,
DCUN1D2, SPMIP10, RNLS, ZDHHC9, CTXN2, GAD2, ELOVL4, IST1, MAL, CLEC1B, ERCC6, CAPN11, C1orf52, LIPF, MRC2, IL10, CCDC175, ARL6, LRRC63, AGER, MROH2B, ZBTB25, RGSL1, E2F7, NRSN1,
REG3A, ADNP2, LAMC1, FOXS1, CCR2, ABCC11, PCDHAC2, VASH2, USH2A, YPEL2, DHRS7C, NKD1, TSTD2, C21orf91, VPS33B, TMEM127, SERTAD3, SEC14L3, KRT14, METTL4, SLC25A33, PGAP6, PILRB, PON3, BPIFB1,
RFPL3, GLUD2, DDX17, TEKT4, CNTNAP3B, ART4, TBC1D26, MEOX1, TGFBI, GHDC, DUSP15, SPATA12, CHN2, CD248, SEC14L2, REM2, AAAS, CLEC4C, NUTM2G, UTS2, BACH1, PMP2, CYFIP1, RWDD2B, ARMCX2,
CCL11, RCN2, KRABD1, CXorf38, HSD17B7, GABRA2, ORMDL1, MUCL1, CD96, CHRNB4, KERA, PGBD4, KEL, ZDHHC23, ZNF200, FKBP9, SLC35G1, MSH4, DRC10, ZNF148, HIF1AN, ZPLD1, DLGAP4, HSD17B11, UBXN2A,
SUB1, SERPINB3, KANK2, C9orf152, IL1RN, ANKRD46, RASGRF1, EZH1, KCNV2, BRMS1L, ZNF624, PRR9, TAS2R43, CLEC10A, TRAPPC13, CNR1, TNNC1, CEP97, NEDD4, ZNRF3, SELENOM, CEACAM4, HMGN4, PCDHA9, GALR3,
CNKSR2, NR1H4, TRAK1, ABCC12, KRTAP4-9, UBE3D, ANO4, GSC2, DEFB123, NRG4, DNASE2B, ACKR2, GGTLC1, DEFA6, ZNF646, GAS6, SSX1, LRRC3C, CIMIP4, WHRN, STARD4, RBM11, PSG8, KDM1A, EGLN1,
ARHGDIG, SLC38A6, TTC32, CCDC83, SEC24A, HSPA13, TMEM225, ABCG2, ZNF436, FAM228A, PTAFR, RAP1A, SFTPD, ADAMTS19, PCDHA3, FAM227B, LGALSL, MOB1A, GPAT2, VAMP2, HMCN1, TUBG2, TNFRSF4, GOLT1B, ZNF45,
SH2D1B, TMCC3, ABCB11, SP100, GALNT18, TRAPPC2L, MMP11, FCGR2A, SPMIP3, DEFB118, CHFR, SLITRK4, NKAPL, KLHL41, EPHA10, EFEMP1, PLEKHH1, RNF208, RASSF1, CEP120, KIR3DL3, TANC2, ASB12, IQCF2, CLDN2,
TPRA1, JTB, IKBIP, RALBP1, CCR1, SLC25A31, SLC28A2, APBB1, TMEM268, DLEU7, IRX6, HSD3B2, RNF212, C3orf80, PITPNA, FSIP1, MMP16, GPR173, GUCY1A1, IDI1, ZNF57, CDK14, CMTM7, RRP36, COL16A1,
HMGCLL1, H2BW1, MYOC, OGG1, PATZ1, RNF122, GJA5, CEACAM21, CPNE9, ADH1B, PER1, TAS2R8, RASSF3, FADS1, IRF5, NHERF4, PGP, SESN2, BBC3, MS4A6E, ZDHHC3, ASPM, TGFBR3, TEX46, BATF,
AKAP6, S100A13, PCK2, ATG14, GPR150, TMEM100, KLF15, BCAT1, ASB7, ADAMTS13, ZNF181, FKBP7, SPINK6, TAX1BP3, AKR1B15, GPRIN1, PLA2G4C, MYL6B, CDC34, FBXL20, TRMT10B, APOA4, WIPF3, TAS2R13, PRLR,
ZNF615, TXNRD2, USP49, MISO1, PHLPP2, WDR17, DHX35, NCMAP, LEFTY1, BLCAP, ORM2, CACNG3, H2BC26, DEFB126, MECR, DDX19A, CARD8, MSRA, SCGN, CLMN, ARMH2, EXTL2, CCDC30, ZNF532, DPEP1,
RAB12, C2orf42, G6PC1, CLDN12, S100A14, CCL14, PP2D1, SOST, LACC1, PPP1R14C, HIGD1A, ANKZF1, DGCR2, ZNF679, ORMDL3, ADGRB3, CMC2, CAGE1, TAB1, BPIFA3, TNFSF14, GLS, DNAL4, KLHDC8B, USP25,
CIMIP7, PROSER1, OPRM1, SHOC1, LMOD1, RTN4RL2, SLC27A6, POLR1D, MAGEB1, SAMD13, PPP2R2B, G0S2, ACER1, ODF2, CTTNBP2NL, KIF3C, IMPDH1, ANGPT1, TENM3, RPS6KB2, FUBP1, GMEB1, API5, ERAP2, FGFR1,
MOV10, MKNK1, HCAR3, PPP1CC, ATMIN, ZNF528, FAM120AOS, SOS1, GNA15, MYOZ3, ADD2, ZDHHC4, CDYL2, LINGO1, TXNIP, CDCP2, PTGIR, NIT2, ENOX1, SYNDIG1L, GRM7, DEFB124, DIRAS1, CEACAM6, ATP5IF1,
ST7L, KLHL22, POLR3D, PML, NXF3, PLEKHD1, DNAAF1, ARHGAP5, C1orf54, LRRC51, KRT27, ZC3H11D, TIAL1, CNTNAP1, IFIT1, CSF1, GFAP, CT47B1, CPAP, TMEM143, RBFOX1, BEST1, IGSF5, JUN, KIAA0753,
WWP1, ZNF440, NAIF1, RANBP3L, CLDND2, SLC38A12, ASPHD2, OOEP, TRIP12, G6PC3, B3GALT1, GLCE, CBY2, GLDN, XKR8, SLC29A4, STRA8, LYPD4, CLPSL2, XYLT2, CCDC137, CREB3L2, MTNAP1, AP1AR, SLC22A8,
NIPSNAP3B, LMTK3, LRRC8C, RNF185, DNAAF8, BHLHE22, MORC3, ATG9A, SYT6, LMAN2, LARP1, TNIP3, ESCO2, H2BC17, GPR155, SCGB1D1, KDM3A, SLC30A10, C1QTNF8, TAPT1, SCRN3, TEX13B, HIC1, PLEC, FBXO39,
CISD2, PKDCC, ITGA6, MARCO, CHD9, CALHM6, RBM46, SFTA2, HOXD3, NEMP2, SCAND3, DEF6, TMEM102, ACAD11, LRRC58, B3GNT1, DDIT4L, PIPOX, ADGRA1, SLX9, SH2B3, CARD16, B3GALT2, CHAD, EPHA6,
REC114, REV1, NEK8, ZBTB1, CAPSL, NOXRED1, DERL2, CDADC1, GRIP1, ZC3HC1, ACR, PLGRKT, TUBA8, CYP26A1, LYPD6B, ANO3, TRMT11, NUP188, CPNE5, HEATR3, MYLK3, DCAF8L2, TAC4, MAGEA12, VAT1L,
GPR137C, ATRAID, STPG1, ARHGAP10, RFNG, CCDC124, DTX1, CCDC70, CAMTA2, MIX23, FSTL4, BET1, DMBX1, ENPP6, SNCG, TASOR, HELB, EXTL3, CEP19, LRIG3, TLX3, DGKI, CD276, TMX3, PLSCR3,
FAM111A, AKAP8L, NME1, KRTAP29-1, PCDH10, NKAIN1, IL32, CADM3, HNRNPF, CES4A, HBZ, MS4A6A, CCDC13, TRIM67, GCA, SOX13, ANKRD9, GRM6, DYNC1LI1, MMUT, CSRP2, EBLN1, PRR3, MYLK, LETM2,
TMCO2, ABCA12, DAP, ARPIN, TCEAL2, CALHM5, B4GALT7, RIN2, RHOJ, EPS8, GAA, PPP1R1C, TSPAN8, SELENOW, STAT1, LUC7L2, HTR4, H4C6, KRTAP3-2, SYCE2, DOK3, KLRC2, PMS1, PTPN3, RPGRIP1L,
ANKRD65, KRTAP13-3, LY75, HNRNPA1L2, C1orf210, ATRN, ATF6, B4GALT6, LBHD1, ETV3, FNBP1, SLFN13, FSD1L, KRT7, TENM1, MVB12B, RANBP6, RGS11, APOL3, MYH14, GPD1, SLFN14, FAM81B, CCR9, PAIP2B,
ENPP7, BIRC7, BCAR3, PGF, HMGCS2, AP1M2, CREB3L4, NEUROD6, CACNB4, BAAT, AMZ2, KRT19, DMRTC2, VEGFD, MOXD1, TPP2, IPCEF1, ZNF808, C5, CACNG6, LHX9, NKAPD1, OXCT2, CSRNP3, HDX,
ADCY7, HOXA10, TSPAN33, CD1E, DDR2, ZNF488, CMC1, IL18R1, PWWP3B, APCS, DNAH7, CLCA2, SLC5A8, TATDN1, MAP1S, C1D, MAP4K2, TMEM232, EFHB, PJVK, DUS3L, DAXX, DCANP1, PRTFDC1, OVOL1,
CPXM2, DCLRE1A, AKT3, GJC1, POMC, CCDC43, CD53, GPATCH1, RUFY3, SPINDOC, SECISBP2L, RNASE7, FAM47C, CETN1, GUCA1B, FAM162A, HOXA9, CKAP2, GPRIN3, BZW1, GCM2, LONRF2, RAPGEF4, SPMIP8, GLYATL1,
CEP57, SLC39A3, HOMEZ, YTHDF1, DRP2, CDS2, MOB3C, GAB4, VLDLR, ZNF385B, PLA2G2E, MAGEB2, LEMD2, ZNF774, KDM4A, PBLD, ZNF212, DYNLT4, RASSF9, TRPV6, SMKR1, PIK3C2G, GLG1, SRGAP3, BBOF1,
GRIA1, CETN2, HCRTR1, NUP35, ARHGAP29, ZSWIM2, CHRNA3, SNX7, PCSK1, EFS, GRM5, DPPA4, BMP1, TCAF1, TERB2, LCLAT1, BTD, IMPG2, ARTN, TUBD1, HLA-DRA, DPP4, CCR7, FAIM, CAPN1,
HMG20B, UGP2, KRTAP6-1, RFXANK, FAAH, PARP15, CLDND1, PARP14, TCEAL9, ANKRD62, MXD4, SPTBN2, TTC39B, IFITM2, PWWP3A, WNT6, DMRT3, TSPAN12, S100A3, BPIFB2, SLC7A1, DRC4, SPCS1, KRT15, KRT23,
SYT1, GARIN6, SELENOO, TEAD1, GRIK5, PIKFYVE, DHCR7, CHD8, RGS12, PPEF1, PHLDB2, TTC21B, SFI1, C1orf122, CA2, RHBDF1, CCR6, SLC9C2, CRYZ, PCDHA2, ADAP2, DNAJC30

Link: https://depmap.org/portal/cell_line/ACH-002295
